Absent sebaceous glands
Homo sapiens, Human Phenotype Ontology gene annotations

Absence of the sebaceous gland, the holocrine gland that secretes sebum into the hair follicles, or in hairless areas into ducts.

Identifier: HP:0410400
Synonyms: Absence of sebaceous glands
Parent terms: is a Abnormal sebaceous gland morphology

Genes with this phenotype in their diseases (1):
- CDH3 (cadherin 3): congenital hypotrichosis with juvenile macular dystrophy (OMIM:601553, 1/1)
